# temporal arteritis

Organism: Danio rerio
Source: Alliance of Genome Resources disease annotations
Evidence codes: IEA electronic annotation

A central nervous system vasculitis that is characterized by inflammation of the lining of arteries, often arteries in the head.

Associated genes (38):
- mhc2d8.45b1 (major histocompatibility complex class II d8.45b1): implicated via orthology, IEA based on HLA-DRB1 (Hsa)
- tlr4ba (toll-like receptor 4b, duplicate a): implicated via orthology, IEA based on TLR4 (Hsa)
- jag1b (jagged canonical Notch ligand 1b): marker via orthology, IEA based on JAG1 (Hsa)
- crp5 (c-reactive protein, pentraxin-related 5): marker via orthology, IEA based on CRP (Hsa)
- ptpn22 (protein tyrosine phosphatase non-receptor type 22): implicated via orthology, IEA based on PTPN22 (Hsa)
- ifng1 (interferon gamma 1): implicated via orthology, IEA based on IFNG (Hsa)
- crp7 (C-reactive protein 7): marker via orthology, IEA based on CRP (Hsa)
- ccl38.1 (chemokine (C-C motif) ligand 38, duplicate 1): implicated via orthology, IEA based on CCL2 (Hsa)
- dld (deltaD): marker via orthology, IEA based on DLL1 (Hsa)
- hbl4 (hexose-binding lectin 4): implicated via orthology, IEA based on MBL2 (Hsa)
- il21r.2 (interleukin 21 receptor, tandem duplicate 2): implicated via orthology, IEA based on IL21R (Hsa)
- elnb (elastin b): implicated via orthology, IEA based on ELN (Hsa)
- crp4 (C-reactive protein 4): marker via orthology, IEA based on CRP (Hsa)
- mhc2dbb (major histocompatibility complex class II DBB gene): implicated via orthology, IEA based on HLA-DRB1 (Hsa)
- mbl2 (mannose binding lectin 2): implicated via orthology, IEA based on MBL2 (Hsa)
- mmp9 (matrix metallopeptidase 9): implicated via orthology, IEA based on MMP9 (Hsa)
- il17a/f1 (interleukin 17a/f1): implicated via orthology, IEA based on IL17A (Hsa) | marker via orthology, IEA based on IL17A (Hsa)
- il21r.1 (interleukin 21 receptor, tandem duplicate 1): implicated via orthology, IEA based on IL21R (Hsa)
- elna (elastin a): implicated via orthology, IEA based on ELN (Hsa)
- si:ch211-226m16.2 (si:ch211-226m16.2): marker via orthology, IEA based on CHI3L1 (Hsa)
- apcs (amyloid P component, serum): marker via orthology, IEA based on CRP (Hsa)
- crp6 (C-reactive protein 6): marker via orthology, IEA based on CRP (Hsa)
- hbl2 (hexose-binding lectin 2): implicated via orthology, IEA based on MBL2 (Hsa)
- hbl1 (hexose-binding lectin 1): implicated via orthology, IEA based on MBL2 (Hsa)
- crhb (corticotropin releasing hormone b): implicated via orthology, IEA based on CRH (Hsa)
- mfge8b (milk fat globule EGF and factor V/VIII domain containing b): implicated via orthology, IEA based on MFGE8 (Hsa)
- ccl38.6 (chemokine (C-C motif) ligand 38, duplicate 6): implicated via orthology, IEA based on CCL2 (Hsa)
- dla (deltaA): marker via orthology, IEA based on DLL1 (Hsa)
- il17a/f3 (interleukin 17a/f3): implicated via orthology, IEA based on IL17A (Hsa) | marker via orthology, IEA based on IL17A (Hsa)
- mhc2dcb (major histocompatibility complex class II DCB gene): implicated via orthology, IEA based on HLA-DRB1 (Hsa)
- crp3 (C-reactive protein 3): marker via orthology, IEA based on CRP (Hsa)
- mhc2dgb (major histocompatibility complex class II DGB gene): implicated via orthology, IEA based on HLA-DRB1 (Hsa)
- mhc2dab (major histocompatibility complex class II DAB gene): implicated via orthology, IEA based on HLA-DRB1 (Hsa)
- il4 (interleukin 4): implicated via orthology, IEA based on IL4 (Hsa)
- mmp2 (matrix metallopeptidase 2): implicated via orthology, IEA based on MMP2 (Hsa)
- jag1a (jagged canonical Notch ligand 1a): marker via orthology, IEA based on JAG1 (Hsa)
- ifng1r (interferon gamma related): implicated via orthology, IEA based on IFNG (Hsa)
- mfge8a (milk fat globule EGF and factor V/VIII domain containing a): implicated via orthology, IEA based on MFGE8 (Hsa)

Identifier: DOID:13375
Synonyms: cranial arteritis; giant cell aortic arteritis; giant cell aortitis; Giant Cell Aortitis, Horton's; Giant Cell Arteritis; Horton's Disease
Parent terms: is a autoimmune disease of central nervous system; is a autoimmune disease of cardiovascular system; is a central nervous system vasculitis; is a primary immunodeficiency disease; is a Arteritis; is a vascular skin disease
